# sepiapterin reductase (NADP+) activity

Organism: Canis lupus familiaris
Source: Gene Ontology annotations
Aspect: molecular function
Evidence codes: IBA biological aspect of ancestor; IEA electronic annotation

Catalysis of the reactions: 7,8-dihydrobiopterin + NADP+ = sepiapterin + NADPH + H+ and (6R)-L-erythro-5,6,7,8-tetrahydrobiopterin + 2 NADP+ = 6-pyruvoyl-5,6,7,8-tetrahydropterin + 2 H+ + 2 NADPH.

Genes annotated directly (1):
- SPR (sepiapterin reductase): enables, IEA; IBA

Identifier: GO:0004757
Parent terms: is a oxidoreductase activity, acting on the CH-OH group of donors, NAD or NADP as acceptor
